# wnt signaling pathway

Organism: Homo sapiens
Source: Harmonizome dataset Biocarta Pathways
Set type: pathway
Association: protein-pathway associations from curated pathways
Measurement: association by literature curation

The series of molecular signals initiated by binding of a Wnt protein to a frizzled family receptor on the surface of the target cell and ending with a change in cell state. (Gene Ontology, GO_0016055)

Genes (30):
AXIN1, BTRC, CCND1, CREBBP, CSNK2A1, CTBP1, CTNNB1, DKK1, DKK2, DVL1, FRAT1, FZD1, GSK3B, HDAC1, HNF1A, KREMEN2, LRP6, MAP3K7, MYC, NKD1, NKD2, NLK, PPARD, PPP2R5D, PROC,
SMAD4, TAB1, TLE1, WIF1, WNT1

Link: http://cgap.nci.nih.gov/Pathways/BioCarta/h_wntPathway
